Organism: Homo sapiens
Source: Gene Ontology annotations
Aspect: biological process
Evidence codes: IBA biological aspect of ancestor; IDA direct assay; IEA electronic annotation; IMP mutant phenotype; NAS non-traceable author statement; TAS traceable author statement

Genes annotated directly (11):
- ABCB10 (ATP binding cassette subfamily B member 10): involved in, NAS PMID:10922475
- FLVCR1 (FLVCR choline and heme transporter 1): acts upstream of or within, IDA PMID:23187127 | involved in, IBA
- HSP90AA1 (heat shock protein 90 alpha family class A member 1): involved in, TAS PMID:12526792
- MTX2 (metaxin 2): involved in, TAS PMID:10381257; IMP PMID:32917887
- NPTX1 (neuronal pentraxin 1): involved in, IEA
- SLC25A13 (solute carrier family 25 member 13): involved in, NAS PMID:10642534
- SLC25A20 (solute carrier family 25 member 20): involved in, IBA
- SLC25A24 (solute carrier family 25 member 24): involved in, IMP PMID:29100093
- STARD3 (StAR related lipid transfer domain containing 3): involved in, TAS PMID:9270027
- UCP1 (uncoupling protein 1): involved in, IEA
- UCP2 (uncoupling protein 2): involved in, IEA

Further genes annotated to more specific terms (67):
AGK AIFM1 CCS CHCHD4 CPT1A CPT1B CPT2 DNAJC15 DNAJC19 DNLZ GFER GRPEL1 GRPEL2 HSPA4 HSPA9 HSPD1 MPC1 MPC1L MPC2 MTCH1 MTCH2 NDUFA13 PAM16 PINK1 PRKN
ROMO1 SAMM50 SFXN1 SFXN2 SFXN3 SFXN4 SFXN5 SLC25A15 SLC25A2 SLC25A29 SLC25A38 SLC25A39 SLC25A40 THRSP TIMM10 TIMM10B TIMM13 TIMM17A TIMM17B TIMM21 TIMM22 TIMM23 TIMM23B TIMM29 TIMM44
TIMM50 TIMM8A TIMM8B TIMM9 TOMM20 TOMM20L TOMM22 TOMM34 TOMM40 TOMM40L TOMM7 TOMM70 UCP3 VDAC1 VDAC2 VDAC3 VPS35

GO term: mitochondrial transport
Transport of substances into, out of or within a mitochondrion.
Identifier: GO:0006839
Parent terms: is a intracellular transport
Child terms with annotated genes: mitochondrion to lysosome vesicle-mediated transport (3); mitochondrial transmembrane transport (52); mitochondrial protein import pathway (43)
